Spliceosomal B complex
Homo sapiens, HGNC gene groups

The spliceosomal B complex is an intermediate complex in the assembly of a spliceosome.    The spliceosomal A complex associates with the U4/U6.U5 tri-snRNP to generate the B complex. The B complex remains catalytically inactive until it undergoes extensive compositional and conformational rearrangements, including the dissociation of U1 and U4, resulting in the formation of the Bact complex. This is converted into a catalytically active spliceosome (designated B*) by the action of the RNA helicase DHX16. The B* complex catalyses the first step of splicing, generating the cleaved 5' exon and intron-3' exon lariat intermediates and forming the C complex. References: PMID:28300534.

Identifier: HGNC group 1507
Parent terms: subgroup of Major spliceosome
Child terms with annotated genes: NineTeen complex (6); U1 small nuclear ribonucleoprotein (12); U2 small nuclear ribonucleoprotein (21); tri-snRP complex (43)

Members (19):
- AQR (aquarius intron-binding spliceosomal factor)
- BUD31 (BUD31 spliceosome associated protein)
- CRNKL1 (crooked neck pre-mRNA splicing factor 1)
- DHX15 (DEAH-box helicase 15)
- IK (IK cytokine)
- ISY1 (ISY1 spliceosome associated protein)
- MFAP1 (microfibril associated protein 1)
- PPIE (peptidylprolyl isomerase E)
- PPIL1 (peptidylprolyl isomerase like 1)
- PQBP1 (polyglutamine binding protein 1)
- PRPF38A (pre-mRNA processing factor 38A)
- RBM22 (RNA binding motif protein 22)
- SMU1 (SMU1 DNA replication regulator and spliceosomal factor)
- SNW1 (SNW domain containing 1)
- TFIP11 (tuftelin interacting protein 11)
- WBP11 (WW domain binding protein 11)
- WBP4 (WW domain binding protein 4)
- XAB2 (XPA binding protein 2)
- ZMAT2 (zinc finger matrin-type 2)

Further genes annotated to more specific terms (66):
- BCAS2 (BCAS2 pre-mRNA processing factor)
- CD2BP2 (CD2 cytoplasmic tail binding protein 2)
- CDC5L (cell division cycle 5 like)
- CTNNBL1 (catenin beta like 1)
- CWC15 (CWC15 spliceosome associated protein)
- DDX23 (DEAD-box helicase 23)
- EFTUD2 (elongation factor Tu GTP binding domain containing 2)
- LSM1 (LSM1 homolog, mRNA degradation associated)
- LSM10 (LSM10, U7 small nuclear RNA associated)
- LSM11 (LSM11, U7 small nuclear RNA associated)
- LSM12 (LSM12 homolog)
- LSM14A (LSM14A mRNA processing body assembly factor)
- LSM14B (LSM family member 14B)
- LSM2 (LSM2 homolog, U6 small nuclear RNA and mRNA degradation associated)
- LSM3 (LSM3 homolog, U6 small nuclear RNA and mRNA degradation associated)
- LSM4 (LSM4 homolog, U6 small nuclear RNA and mRNA degradation associated)
- LSM5 (LSM5 homolog, U6 small nuclear RNA and mRNA degradation associated)
- LSM6 (LSM6 homolog, U6 small nuclear RNA and mRNA degradation associated)
- LSM7 (LSM7 homolog, U6 small nuclear RNA and mRNA degradation associated)
- LSM8 (LSM8 homolog, U6 small nuclear RNA associated)
- NAA38 (N-alpha-acetyltransferase 38, NatC auxiliary subunit)
- PHF5A (PHD finger protein 5A)
- PLRG1 (pleiotropic regulator 1)
- PPIH (peptidylprolyl isomerase H)
- PRPF19 (pre-mRNA processing factor 19)
- PRPF3 (pre-mRNA processing factor 3)
- PRPF31 (pre-mRNA processing factor 31)
- PRPF4 (pre-mRNA splicing tri-snRNP complex factor PRPF4)
- PRPF6 (pre-mRNA processing factor 6)
- PRPF8 (pre-mRNA processing factor 8)
- RBM42 (RNA binding motif protein 42)
- RNU1-1 (RNA, U1 small nuclear 1)
- RNU2-1 (RNA, U2 small nuclear 1)
- RNU4-1 (RNA, U4 small nuclear 1)
- RNU5A-1 (RNA, U5A small nuclear 1)
- RNU6-1 (RNA, U6 small nuclear 1)
- SART1 (spliceosome associated factor 1, recruiter of U4/U6.U5 tri-snRNP)
- SF3A1 (splicing factor 3a subunit 1)
- SF3A2 (splicing factor 3a subunit 2)
- SF3A3 (splicing factor 3a subunit 3)
- SF3B1 (splicing factor 3b subunit 1)
- SF3B2 (splicing factor 3b subunit 2)
- SF3B3 (splicing factor 3b subunit 3)
- SF3B4 (splicing factor 3b subunit 4)
- SF3B5 (splicing factor 3b subunit 5)
- SF3B6 (splicing factor 3b subunit 6)
- SNRNP200 (small nuclear ribonucleoprotein U5 subunit 200)
- SNRNP27 (small nuclear ribonucleoprotein U4/U6.U5 subunit 27)
- SNRNP40 (small nuclear ribonucleoprotein U5 subunit 40)
- SNRNP70 (small nuclear ribonucleoprotein U1 subunit 70)
- SNRPA (small nuclear ribonucleoprotein polypeptide A)
- SNRPA1 (small nuclear ribonucleoprotein polypeptide A')
- SNRPB (small nuclear ribonucleoprotein polypeptides B and B1)
- SNRPB2 (small nuclear ribonucleoprotein polypeptide B2)
- SNRPC (small nuclear ribonucleoprotein polypeptide C)
- SNRPD1 (small nuclear ribonucleoprotein D1 polypeptide)
- SNRPD2 (small nuclear ribonucleoprotein D2 polypeptide)
- SNRPD3 (small nuclear ribonucleoprotein D3 polypeptide)
- SNRPE (small nuclear ribonucleoprotein polypeptide E)
- SNRPF (small nuclear ribonucleoprotein polypeptide F)
- SNRPG (small nuclear ribonucleoprotein polypeptide G)
- SNRPN (small nuclear ribonucleoprotein polypeptide N)
- SNU13 (small nuclear ribonucleoprotein 13)
- TSSC4 (tumor suppressing subtransferable candidate 4)
- TXNL4A (thioredoxin like 4A)
- USP39 (ubiquitin specific peptidase 39)
